# PMC2888582__F6

Organism: Homo sapiens
Source: Harmonizome dataset PFOCR Pathway Figure Associations 2023
Set type: pathway

Proteomics-Based Systems Biology Modeling of Bovine Germinal Vesicle Stage Oocyte and Cumulus Cell Interaction (Pathway Figure Optical Character Recognition, )

Genes (47):
VANGL1, JUP, GNPNAT1, ALOX12, PNN, RHOA, MYL12A, GDF9, SMAD2, DPYSL2, ACTN4, ACTR3, YWHAB, VDAC3, CALR, ANXA1, HIF1A, TPM3, VIM, ITGB2, POSTN, CCND1, PRSS3, RAB21, BCAP31,
EPHA2, HSPG2, GNG5, VCAM1, ITGAV, LRPAP1, PROX2, TFRC, CTNNB1, EGFR, VTN, ITGA2, IGF2R, ACR, CD9, APOH, C3, CFL2, GNB1, PHB1, TPM2, ACTA2

Study: PMC2888582
Link: https://pfocr.wikipathways.org/figures/PMC2888582__F6.html
